ERF9 (AT5G44210)
Arabidopsis thaliana, AGRIS AtRegNet

Confirmed direct targets, PMID 25533953 (11):
BGLU46, C4H, CESA4, GXM3, IRX3, IRX6, IRX9, MYB52, MYB83, PAL4, VND7
